Organism: Homo sapiens
Source: Harmonizome dataset DisGeNET Gene-Disease Associations
Set type: disease
Association: gene-disease associations curated from genetic association studies
Measurement: genetic association by data aggregation from genome-wide association and other genetic association studies

Genes (412):
ABCA1, ABCB4, ABCC2, ACACA, ACAT1, ACE, ACO1, ACSL4, ADAMTS13, ADAMTS5, ADH1A, ADH1B, ADH1C, ADH4, ADIPOQ, ADORA2A, ADRA2A, ADRB3, AEBP1, AFP, AGER, AGTR1, AHCY, AHR, AKR1A1,
AKR1B1, AKR1B10, ALDH1A1, ALDH1B1, ALDH2, ALDH4A1, ANXA1, ANXA6, APOB, APOE, AR, ARID1A, ARNT, ARSH, ATF2, ATM, ATN1, ATP5F1B, AVP, AWAT1, AZGP1, B3GAT1, BCAT1, BCL2A1, BHLHE23,
BIRC2, CALCR, CASP8, CAT, CCK, CCL2, CCL4, CCL4L1, CCL4L2, CCR2, CCR5, CD14, CD1D, CD36, CD38, CD40, CD40LG, CD44, CDKN1A, CEACAM1, CETP, CFLAR, CHIT1, CISD2, CLCN2,
CLU, CMKLR1, COL1A1, CPA1, CPT1A, CRP, CSF2, CTSB, CTSD, CXCL10, CXCL5, CXCL8, CXCR2, CXCR3, CXCR4, CYBB, CYP17A1, CYP1A2, CYP2B6, CYP2E1, DCTN4, DDC, DECR1, DICER1, DNMT3B,
DPP4, E2F1, EGFR, EHMT1, EIF2AK1, ELANE, ELN, ELOVL6, ENHO, ESR1, ESR2, F2, FABP4, FAP, FAS, FASN, FAT1, FBL, FBXW5, FBXW7, FFAR1, FGF19, FGF21, FGR, FNDC5,
FOLR2, FOXA3, FOXO1, GABPA, GADD45A, GCG, GCGR, GDF15, GDF2, GGTLC1, GH1, GHR, GIP, GLP1R, GNMT, GPBAR1, GPR119, GPS2, GPT, GPX1, GRB2, GRN, GSDMD, GSTA1, GSTA4,
GSTM1, GSTM2, GSTP1, GSTT1, GTF2H1, H4C1, H4C11, H4C12, H4C13, H4C14, H4C15, H4C16, H4C2, H4C3, H4C4, H4C5, H4C6, H4C8, H4C9, HAMP, HAVCR2, HCFC1, HDAC3, HFE, HGF,
HIF1A, HMGB1, HMGCR, HNF4A, HP, HSPA12A, HSPA5, IBTK, IDH2, IFNA1, IFNA13, IFNB1, IFNG, IGF1, IKBKG, IL10, IL13, IL13RA2, IL17A, IL18, IL1A, IL1B, IL1R1, IL1RN, IL20RA,
IL22, IL3, IL33, IL4, IL6, IL6ST, INS, INSR, INTU, IRAK1, IRF7, IRS2, ITGAX, ITPR2, JAK2, JCAD, JUN, KEAP1, KHDRBS1, KLB, KLF4, KRT18, LAMA1, LBP, LCN2,
LDLR, LEP, LGALS14, LGALS3, LGALS3BP, LIF, LIPA, LITAF, LOC102724197, LOXL2, LPCAT3, LRPAP1, LRPPRC, LUM, MADCAM1, MAP3K11, MAP3K5, MAPK14, MAPK3, MAPK8, MAT1A, MC4R, MGAM, MGAT2, MLKL,
MLYCD, MMP1, MMP10, MMP9, MOCOS, MOK, MPO, MT1B, MTDH, MTHFR, MTOR, MTTP, MUC1, MYD88, MYOM2, NCOA2, NFE2L2, NLRP3, NMU, NNMT, NOX1, NPC1L1, NPPC, NQO1, NR0B2,
NR1H4, NR5A2, NRF1, NTS, NUP62, OLR1, OR10A4, PCSK9, PDE4A, PDK4, PEMT, PF4, PHB1, PIK3CA, PIK3CB, PIK3CD, PIK3CG, PIN1, PKM, PLA2G6, PLG, PLPP3, PNPLA2, PNPLA3, PON1,
PPARA, PPARD, PPARG, PPARGC1A, PPARGC1B, PRDX4, PRF1, PRKACA, PRKCA, PRKCD, PRKCE, PRX, PSPH, PTEN, PTPA, PTPN1, PTPN11, RAB5A, RAG2, RARRES2, RASSF1, RBP4, RDX, RETN, RIPK3,
RORA, RTL1, RUNX1, RUNX3, SAMM50, SART1, SCARB1, SELENOP, SEMA6A, SERPINB2, SERPINF1, SESN3, SETMAR, SFRP5, SHH, SHMT1, SI, SIRT1, SIRT3, SIRT6, SLC10A2, SLC11A2, SLC12A9, SLC17A5, SLC25A47,
SLC51A, SLC5A2, SLCO1A2, SMAD4, SMAD7, SMARCA1, SMARCA4, SMCP, SMPD1, SOD2, SPP1, SQSTM1, SREBF1, SREBF2, SRSF3, ST3GAL4, STAM, STC2, STK11, STK24, SUV39H2, SYK, TAFAZZIN, TCF7L2, TFF3,
TGFB1, TGM2, THRB, TICAM1, TLR2, TLR3, TLR4, TLR6, TLR9, TM6SF2, TMBIM6, TNC, TNF, TNFAIP3, TNFRSF10B, TNFRSF1A, TNFRSF1B, TNFRSF4, TNFRSF6B, TNFSF10, TNFSF13B, TP53, TRAF6, TRIB3, TRIM69,
TRPC4AP, TXNIP, UCP2, VLDLR, VTN, WWTR1, XBP1, XPO4, XPR1, YAP1, ZC4H2, ZGLP1

Set: Nonalcoholic Steatohepatitis
Link: https://www.disgenet.org/browser/0/1/0/C3241937
